GTPase Regulator Activity (GO:0030695)
Homo sapiens, Enrichr library GO Molecular Function 2026

Set type: genes annotated to a Gene Ontology molecular function
Resource: http://www.geneontology.org/

Genes (466):
ABR, ACAP1, ACAP2, ACAP3, ADAP1, ADAP2, ADGRB3, AGAP1, AGAP2, AGAP3, AGAP4, AGAP5, AGAP6, AGAP9, AKAP13, ALDH1A1, ALS2, ALS2CL, ANKRD27, ARAP1, ARAP2, ARAP3, ARF4, ARFGAP1, ARFGAP2,
ARFGAP3, ARFGEF1, ARFGEF2, ARFGEF3, ARHGAP1, ARHGAP10, ARHGAP11A, ARHGAP11B, ARHGAP12, ARHGAP15, ARHGAP17, ARHGAP18, ARHGAP19, ARHGAP20, ARHGAP21, ARHGAP22, ARHGAP23, ARHGAP24, ARHGAP25, ARHGAP26, ARHGAP27, ARHGAP28, ARHGAP29, ARHGAP30, ARHGAP31,
ARHGAP32, ARHGAP33, ARHGAP35, ARHGAP36, ARHGAP39, ARHGAP4, ARHGAP40, ARHGAP42, ARHGAP44, ARHGAP45, ARHGAP5, ARHGAP6, ARHGAP8, ARHGAP9, ARHGEF1, ARHGEF10, ARHGEF10L, ARHGEF11, ARHGEF12, ARHGEF15, ARHGEF16, ARHGEF17, ARHGEF18, ARHGEF19, ARHGEF2,
ARHGEF25, ARHGEF26, ARHGEF28, ARHGEF3, ARHGEF37, ARHGEF38, ARHGEF4, ARHGEF40, ARHGEF5, ARHGEF6, ARHGEF7, ARHGEF9, ARL2BP, ARRB1, ASAP1, ASAP2, ASAP3, BCR, BNIP2, C9orf72, CCDC88A, CCDC88C, CCZ1, CCZ1B, CDC42EP2,
CDC42SE1, CHN1, CHN2, CPEB2, CYTH1, CYTH2, CYTH3, CYTH4, DAB2IP, DEF6, DENND10, DENND1A, DENND1B, DENND1C, DENND2A, DENND2B, DENND2C, DENND2D, DENND3, DENND4A, DENND4B, DENND4C, DENND5A, DENND5B, DENND6A,
DENND6B, DEPTOR, DIS3, DLC1, DNM1L, DNMBP, DOCK1, DOCK10, DOCK11, DOCK2, DOCK3, DOCK4, DOCK5, DOCK6, DOCK7, DOCK8, DOCK9, ECT2, EEF1B2, EEF1D, EGF, EIF2B1, EIF2B2, EIF2B3, EIF2B4,
EIF2B5, EIF5, ELMO1, ELMO2, ELMO3, ELMOD1, ELMOD2, ELMOD3, EPS8L1, EPS8L2, EPS8L3, ERRFI1, EVI5, EVI5L, FAM13A, FAM13B, FARP1, FARP2, FBXO8, FGD1, FGD2, FGD3, FGD4, FGD5, FGD6,
FLCN, FRMD7, GAPVD1, GARNL3, GBF1, GCGR, GDI1, GIT1, GIT2, GMIP, GNA13, GNAQ, GNB5, GPS1, GPS2, GPSM1, GPSM2, GRTP1, HACD3, HERC1, HERC2, HPS1, HPS4, HTR2B, IPO5,
IPO7, IQGAP1, IQGAP2, IQGAP3, IQSEC1, IQSEC2, IQSEC3, ITGB1BP1, ITSN1, JUN, KALRN, KIAA1755, KNDC1, KRIT1, LAMTOR1, LAMTOR2, LAMTOR3, LAMTOR4, LAMTOR5, LARS1, LLGL1, LLGL2, LOC107987545, LRRK2, MADD,
MCF2, MCF2L, MCF2L2, MON1A, MON1B, MON2, MTSS2, MYCBP2, MYO9A, MYO9B, NCKAP1L, NET1, NF1, NGB, NGEF, NPRL2, NRP1, NUCB1, NUCB2, OBSCN, OCRL, OPHN1, P2RY12, PCP2, PDE6D,
PDGFRB, PLCB1, PLCD4, PLCE1, PLCG1, PLEKHG1, PLEKHG2, PLEKHG3, PLEKHG4, PLEKHG4B, PLEKHG5, PLEKHG6, PLEKHG7, PLXNB1, PREB, PREX1, PREX2, PSD, PSD2, PSD3, PSD4, PTGIR, RAB3GAP1, RAB3GAP2, RAB3IL1,
RAB3IP, RABGAP1, RABGAP1L, RABGEF1, RABIF, RACGAP1, RALBP1, RALGAPA1, RALGAPA2, RALGAPB, RALGDS, RALGPS1, RALGPS2, RANBP1, RANBP10, RANGAP1, RANGRF, RAP1A, RAP1GAP, RAP1GAP2, RAP1GDS1, RAPGEF1, RAPGEF2, RAPGEF3, RAPGEF4,
RAPGEF5, RAPGEF6, RAPGEFL1, RASA1, RASA2, RASA3, RASA4, RASA4B, RASAL1, RASAL2, RASAL3, RASGEF1A, RASGEF1B, RASGEF1C, RASGRF1, RASGRF2, RASGRP1, RASGRP2, RASGRP3, RASGRP4, RCBTB2, RCC1, RCC1L, RGL1, RGL2,
RGL3, RGL4, RGP1, RGS1, RGS10, RGS11, RGS12, RGS13, RGS14, RGS16, RGS17, RGS18, RGS19, RGS2, RGS20, RGS21, RGS3, RGS4, RGS5, RGS6, RGS7, RGS8, RGS9, RHOD, RHOF,
RHOH, RHOU, RIC1, RIC8A, RIC8B, RIMS1, RIN1, RIN2, RIN3, RINL, RMC1, RP2, RPGR, RTKN, RUNDC3A, SBF1, SBF2, SEC23A, SEC23B, SEC61B, SERGEF, SGSM1, SGSM2, SGSM3, SH3BP1,
SH3BP4, SH3BP5, SH3BP5L, SIPA1, SIPA1L1, SIPA1L2, SIPA1L3, SIRPA, SLC38A9, SLIT2, SMAP1, SMAP2, SMCR8, SOS1, SOS2, SPATA13, SRGAP1, SRGAP2, SRGAP2B, SRGAP2C, SRGAP3, STARD13, STARD8, STXBP5, STXBP5L,
SWAP70, SYDE1, SYDE2, SYNGAP1, TAGAP, TBC1D1, TBC1D10A, TBC1D10B, TBC1D10C, TBC1D12, TBC1D13, TBC1D14, TBC1D15, TBC1D16, TBC1D17, TBC1D2, TBC1D20, TBC1D21, TBC1D22A, TBC1D22B, TBC1D25, TBC1D26, TBC1D2B, TBC1D3, TBC1D30,
TBC1D3B, TBC1D3C, TBC1D3D, TBC1D3E, TBC1D3F, TBC1D3G, TBC1D3H, TBC1D3I, TBC1D3K, TBC1D3L, TBC1D4, TBC1D5, TBC1D7, TBC1D8, TBC1D8B, TBC1D9, TBC1D9B, TBCC, TBCD, TBCK, TBXA2R, TGM2, THG1L, THY1, TIAM1,
TIAM2, TNK2, TRAPPC10, TRAPPC3, TRAPPC3L, TRIO, TSC2, TSFM, USP6NL, VAV1, VAV2, VAV3, VPS9D1, WAS, WASL, WDR41
